presynaptic cytoskeleton organization
Mus musculus, Gene Ontology annotations

A process that is carried out at the cellular level which results in the assembly, arrangement of constituent parts, or disassembly of cytoskeletal structures and their associated proteins in the presynaptic cytoskeleton.

Identifier: GO:0099187
Parent terms: is a cytoskeleton organization; part of presynapse organization
Child terms with annotated genes: presynaptic actin cytoskeleton organization (7)
Aspect: biological process
Evidence codes: ISO sequence orthology

Genes annotated directly (1):
- Clasp2 (CLIP associating protein 2): involved in, ISO

Further genes annotated to more specific terms (7):
- Arhgef7 (Rho guanine nucleotide exchange factor)
- Cap2 (cyclase associated actin cytoskeleton regulatory protein 2)
- Daam1 (dishevelled associated activator of morphogenesis 1)
- Pclo (piccolo (presynaptic cytomatrix protein))
- Pfn2 (profilin 2)
- Pls3 (plastin 3 (T-isoform))
- Tln2 (talin 2)
